Transcription factor: MGA1 (Mga1p)
Species: Saccharomyces cerevisiae
Database: TFLink, small- and large-scale evidence

Targets (774):
RAD53, BTN2, RAD23, CLP1, CEG1, CLB5, FUS3, PET111, ASP3-1, ARN2, RAD28, BMT5, SPI1, RTT107, ERG28, IRC7, HEM12, APN2, IGD1, PEX31, MIC60, NKP1, DPL1, ENO2, CDC10,
GRE3, SUL1, HSP12, END3, ADH2, TLD1, RTC5, TEP1, KTR6, EDE1, SSE1, HOL1, CUP9, AMS1, ERG8, DDR2, BAR1, MRP17, UBC6, NFU1, ENA2, CCZ1, RNR4, CIN8, KNH1,
SNO4, KIN3, SPC97, HTB1, BUL1, CTK3, SWH1, COR1, HHO1, HHT1, RGI2, SEC18, PEX32, PHM7, BSC5, BER1, FMP16, DXO1, COT1, SKO1, YCK1, PAI3, MGE1, HAP3, TIF6,
BAS1, RTS3, HIS7, FLO1, LSP1, IMA3, AAD16, ERS1, ARI1, KIN4, MCM7, SWI1, DIG1, YJU2, HXT13, CHS1, SKN7, TPO4, ABF2, ESC8, ARO10, GTR2, SGE1, NOP10, DAD1,
NFT1, ALD4, MXR1, SEF1, IKI3, SEN34, DOS2, ARP2, TAF3, LAM1, ZPR1, EMG1, SPO16, HDA3, PEX6, RPS30B, DFG16, VPS53, GPI8, CUP1-1, HSP26, IME1, FKS1, RTT106, MIC12,
PHM6, PRP43, ADE4, MIA40, PHO3, MCH2, FMS1, RPD3, PDR3, MTC2, SPO73, BUB3, ALD3, HMS1, PCL6, ERO1, AFR1, SNO2, TRM7, LDB7, GYP8, TIM50, ATX2, CWP2, GTT3,
SUI2, CKA1, IRC3, FRE7, YPS7, CUL3, PPH21, ZRT1, KRR1, MRX10, AQY2, KTI12, ZIM17, MPE1, SPR6, GPT2, SLX1, ARF3, SPE2, HTA2, YPR1, PMS1, YRA1, UBP14, GID8,
SHO1, HMX1, CLN1, TOS2, ATG14, RVS161, ETR1, SHY1, POP2, ABF1, PTM1, SFG1, ELO3, CLB6, FUS1, TOS8, HSP104, FRT2, VAC7, CDC19, YUH1, NPT1, AIM20, DNF1, MRPS17,
CDC21, RAS1, SST2, ABZ2, TIM12, PMU1, DAL82, ASP3-3, RKM1, DLD3, DSF1, UBX6, RPG1, TFB2, SGO1, STM1, URE2, OMA1, MAF1, GLO1, ERG11, HXT9, VHR1, ECL1, RSF2,
KAR9, ORC2, RAD54, MTH1, IPK1, RFC5, GUP2, RCE1, RAD34, FSH1, PYC1, STB1, GEP3, ACF4, POP3, COQ11, PTC5, HSM3, ATP1, CTS2, MVD1, FIG2, INP52, SCL1, PBY1,
SNU71, RSC6, GYP6, RSB1, MRPL31, APT1, PAD1, MMS22, MRPL27, UTH1, OYE2, MSO1, YAP7, PRM1, ENA1, RFA2, MRS1, BUD17, SRO77, CPR7, FIR1, VPS1, GLC7, LEM3, HNT3,
MIT1, SGF29, SLD7, HSP42, POP7, LEU2, WSC4, BMH2, SOL1, PHB1, HTA1, PET123, TDA8, SRV2, PRM2, AGE2, TAM41, GPX2, HXT4, AAD3, NAF1, RNR1, SRL3, BUD28, TFC8,
TIM13, TOM40, FAT1, PCL5, PEX4, EMC2, MRPL22, VBA4, FIG1, MIX14, HXT16, SPT21, RPP2A, PCL1, IMA2, RHO5, GNA1, GND2, CTF18, MRM1, PGK1, IDP2, YTH1, CSM1, OAC1,
XBP1, PRM3, ECM11, CCT4, SAM35, ARK1, RFC3, IPL1, YAF9, TWF1, MAS1, ASP1, ISF1, PIR1, CWP1, ADY2, BAG7, THG1, POL32, PET9, RIM4, NCP1, NRP1, PTC6, COS111,
GWT1, PAH1, PRP38, ALY2, OCA5, MSH5, MAM33, CPR6, CUP1-2, STO1, PAU16, ERG7, VMA2, BUL2, SPT7, RPL36A, ALG5, MRPL25, SPC98, SCW4, MOH1, RPL29, POT1, RIB4, VPS51,
GPI10, THI20, TVP18, ASP3-2, RPI1, HHF1, SSE2, BUD4, RSM18, TY2B-OR2, SBP1, MET13, AQR1, MIX23, INO1, FOL2, FDH1, PHO5, JIP4, PSD2, VPS17, TRE2, DDI3, VID22, CCS1,
ECM3, GVP36, ASP3-4, DID2, EAF7, FET4, RSM10, PDR17, ICT1, STB6, CTF19, TAF1, MRPS18, HEM13, TIR3, TKL1, PPA2, STP4, RGS2, SAP155, PLB2, IRA2, PTR3, LAS17, SIP18,
VAS1, ARO9, SRP1, POX1, YFH1, CDC14, STE12, COX23, CLB1, ERR1, HOM2, PRY3, ADH4, ELP6, STN1, ARE2, BAP2, MET14, ATP11, PDS5, TIR1, RME1, SIT4, FLO11, ASK10,
CBF2, ULP1, HOC1, RMI1, CUS2, SIP1, MRPL7, CAM1, ALG14, RPS8A, ERG6, POM33, TCM62, APL1, ERP1, SHH4, POL31, GAS3, AOS1, HSP33, SRS2, NDE1, PDR5, MHT1, ERG20,
HSP31, SPL2, DDR48, DCG1, SIP4, SOK2, MFA1, PET54, PHD1, SDS24, YAP6, PIN4, SCO2, RAD18, AMD2, ARO2, NIP1, RTT101, SPO77, AIP1, PDC5, CPA1, SEH1, ECM30, RHO3,
VFA1, POL2, GAT2, FMP40, SGA1, TOS6, SHE9, BAT2, TDH1, TUB4, DCI1, MET2, NRM1, UBX4, HST2, PCM1, GRE2, NCE103, PCL2, PRM5, ADH6, YRF1-6, SNA2, BNA3, RRG9,
IRC15, EMP47, RPC11, MSS11, OPY1, FMP48, SSA2, IMA4, FBP1, TMA22, GYP1, ATG7, MRPL17, RAS2, ZRG8, PRM4, HMRA2, MSB3, CHO2, YSP2, ADH7, GPP2, MEC1, HTB2, AGA2,
COX17, PAU4, ARO4, GLN1, TRP4, YHP1, MGA1, ADK2, SLX4, AMN1, GAP1, HIS5, BSC1, CAP1, RPL3, IST2, HRR25, GNT1, ATO3, SPO13, LOT5, AKR2, SKS1, ALG7, CBR1,
SOR2, FZF1, CHS2, CLB2, GIC2, MMR1, SRO9, MCD1, TMA20, SPS19, YAT1, MRPL40, RGM1, RPL9B, FAR1, MTC6, RPS3, HOS2, API2, PDR12, SIZ1, MRX6, TRM732, SOL4, TIM22,
CKB2, AIM34, PRM8, SFH5, RTT109, SSA1, VTC1, MUK1, KEL2, HXT7, TOA1, LYS5, SCT1, SPS4, BOR1, CGR1, NRG2, RPS15, SOR1, CBP3, TAF4, PDR11, PTC3, CSM3, APM1,
PEA2, STF2, RSR1, MMS21, ACH1, MTQ2, OCA6, REX3, PCL9, SUR7, YPT35, HIS1, SEO1, SWI5, MSN4, PMP1, IDI1, GAC1, YPC1, PUS7, NUP60, RSN1, ARG4, OYE3, URA3,
PFS2, PRE9, PUB1, HXT15, ASC1, MIS1, SED1, SXM1, APA1, PTH2, CTT1, FIN1, VAC17, TYE7, CPR4, AHP1, BST1, SAW1, NOP19, AIM2, MNN1, COQ5, TIS11, CCW12, ARA1,
THI7, PKC1, RDS1, HXT14, GCN4, MRPS5, KAR4, GDB1, TCB1, ATG31, TCB2, TNA1, UFE1, POL3, AGP1, OPT1, RNR2, DCC1, CAB1, ERG25, PIB1, SWR1, IRC5, VCX1, ALP1,
YMC1, ERG9, MEP1, PEP8, WSC2, PAN5, DUG3, EXO70, NPA3, OM45, RNH1, PEX3, MAS2, HXT17, TRM13, RPN7, ZEO1, RTC3, PIF1, HAP4, PAU9, ARG1, RDI1, SVS1, RPB3,
TOA2, ARL1, ACA1, EXG1, CIN5, SWA2, HIR2, DIA2, RCK1, PIR3, MRPL20, ERG27, CNN1, RCN1, EST3, CIN2, BIR1, CNM67, MSC6, SND3, STI1, MRPL39, YSW1, TAF6, GPP1,
SWC4, COG5, UTP20, RPB10, SUR2, UME6, PTK1, HSP32, PEX18, RPN4, MIF2, NQM1, THI11, WHI2, KOG1, RPS21A, CCW22, ASG7, ERG24, SOM1, EGT2, ETP1, TRS23, FSH3
